Astro_61, allen brain
Homo sapiens, Human Reference Atlas ASCT+B tables

Located in: brain
Organ: allen brain
References: Siletti, Kimberly et al. 2022. "Transcriptomic diversity of cell types across the adult human brain." bioRxiv. https://doi.org/10.1101/2022.10.12.511898; https://doi.org/10.1101/2022.10.12.511898

Gene markers (3):
- AQP1 (aquaporin 1 (Colton blood group))
- GFAP (glial fibrillary acidic protein)
- RP11-259K15.2
